Set: zf-RING 2
Species: Homo sapiens
Database: Enrichr library Pfam Domains 2019
Set type: genes whose proteins contain a domain or belong to a family
Resource: https://pfam.xfam.org/

Genes (52):
- AMFR (autocrine motility factor receptor)
- ARK2C (arkadia (RNF111) C-terminal like ring finger ubiquitin ligase 2C)
- BRAP (BRCA1 associated protein)
- DZIP3 (DAZ interacting zinc finger protein 3)
- LTN1 (listerin E3 ubiquitin protein ligase 1)
- MYCBP2 (MYC binding protein 2)
- PHRF1 (PHD and ring finger domains 1)
- PJA1 (praja ring finger ubiquitin ligase 1)
- PJA2 (praja ring finger ubiquitin ligase 2)
- RAPSN (receptor associated protein of the synapse)
- RCHY1 (ring finger and CHY zinc finger domain containing 1)
- RFWD3 (ring finger and WD repeat domain 3)
- RLIM (ring finger protein, LIM domain interacting)
- RNF10 (ring finger protein 10)
- RNF103 (ring finger protein 103)
- RNF11 (ring finger protein 11)
- RNF111 (ring finger protein 111)
- RNF115 (ring finger protein 115)
- RNF122 (ring finger protein 122)
- RNF126 (ring finger protein 126)
- RNF128 (ring finger protein 128)
- RNF13 (ring finger protein 13)
- RNF130 (ring finger protein 130)
- RNF133 (ring finger protein 133)
- RNF139 (ring finger protein 139)
- RNF145 (ring finger protein 145)
- RNF148 (ring finger protein 148)
- RNF149 (ring finger protein 149)
- RNF150 (ring finger protein 150)
- RNF167 (ring finger protein 167)
- RNF181 (ring finger protein 181)
- RNF182 (ring finger protein 182)
- RNF183 (ring finger protein 183)
- RNF215 (ring finger protein 215)
- RNF223 (ring finger protein 223)
- RNF225 (ring finger protein 225)
- RNF24 (ring finger protein 24)
- RNF32 (ring finger protein 32)
- RNF38 (ring finger protein 38)
- RNF4 (ring finger protein 4)
- RNF43 (ring finger protein 43)
- RNF44 (ring finger protein 44)
- RNF6 (ring finger protein 6)
- SCAF11 (SR-related CTD associated factor 11)
- SYVN1 (synoviolin 1)
- TRAIP (TRAF interacting protein)
- TTC3 (tetratricopeptide repeat domain 3)
- ZNRF1 (zinc and ring finger 1)
- ZNRF2 (zinc and ring finger 2)
- ZNRF3 (zinc and ring finger 3)
- ZNRF4 (zinc and ring finger 4)
- ZSWIM2 (zinc finger SWIM-type containing 2)
